neural plate anterior/posterior regionalization
Danio rerio, ZFIN single-gene phenotypes, by affected structure or process

The process that regulates the coordinated growth and differentiation that establishes the non-random anterior-posterior spatial arrangement of the neural plate.

Identifier: GO:0021999
Parent terms: is a anterior/posterior pattern specification; is a neural plate regionalization
Child terms with annotated genes: midbrain-hindbrain boundary initiation (1)
Aspect: biological process

Genes whose perturbation gives this phenotype (3):
- foxh1 (forkhead box H1): (disrupted) foxh1<pr1/pr1> ZDB-PUB-110609-58
- sbno1 (strawberry notch homolog 1 (Drosophila)): (disrupted) WT + MO1-sbno1 ZDB-PUB-111011-8
- sbno2a (strawberry notch homolog 2a): (disrupted) WT + MO1-sbno2a ZDB-PUB-111011-8

Further genes annotated to more specific terms (1):
- pax2a (paired box 2a)
